# BHLHE41 (basic helix-loop-helix family member e41)

Organism: Homo sapiens
Source: ChEA3 tissue library, pancreas
Content: genes co-expressed with the factor in samples of this tissue

Co-expressed genes (300):
MOSMO, CPEB1, METTL16, USP7, RAB12, CCDC87, SYT9, SENP2, AKAP17BP, TFAP2C, EPM2A, YWHAQP7, TUBB4BP7, TSPYL1, GABBR2, SHCBP1L, AC073055.2, ADRB1, ZNF519P3, RP11-39C10.1, RP4-791C19.1, CTD-2538A21.1, RP11-613H2.2, IL5RA, RP11-347H15.2,
MTND5P21, ZNF92P2, PDIK1L, CCNL2P1, ZNF723, TPT1P11, CMB9-14B22.1, ZNF849P, SPMIP2, UBE2NL, FUCA1P1, ST13P3, SHLD2P2, ERHP1, ZNF733P, FAM76A, CACNG2, RP11-608O8.2, DASS-23B5.1, ZNF72BP, RP3-341D10.1, AC090453.1, SDHCP4, RP11-104C4.6, UBTFL9,
DNAJB5P1, AC004938.5, NDUFB4P2, NAP1L1P2, MTND5P29, RPL22P18, ABC7-42418200C9.1, GTF2IRD2P1, RP11-43P5.1, RP11-694O4.1, OR2H2, CTAGE12P, ZNF98, CRB1, LYPD4, CTD-3233P19.8, RP11-420K14.1, ZNF736P1Y, SPATA6, KRTAP5-4, NPM1P14, AC010733.5, ENO4, FGF8, RP11-359H18.2,
GSTA9P, RP11-472B18.1, ZNF680P1, OR8B5P, BNIP3P8, EFR3B, MTND2P40, MSX1, GCM1, KLHL34, CTD-2062F14.2, TIAL1, HMGN1P14, TUBBP10, RP11-531F16.3, GNAQP1, RP5-928E24.4, ZNF66, RPS3AP46, ZNF736P11Y, MARK2P8, IMPDH1P6, DDX6P2, RP11-307L3.2, GPR85,
RP11-548N1.1, RP3-455H14.1, AC008686.1, RP11-329N22.2, LARP1BP1, CIBAR1P1, AC004386.4, RPGRIP1, MTND1P14, PPP1R12BP1, IFNL3P1, AC025263.3, PGK1P2, CTD-2299E8.1, RP5-964H19.2, UBE2HP1, EMX2, RP11-703I16.3, RP11-480O10.2, CDY7P, EIF2S2P5, RP11-350G24.2, CDR1, GBP1P1, RP11-266E8.2,
RP11-1217F2.22, EYA1, OR7E148P, RP11-628J14.1, VN1R8P, AC091493.1, UBTFL11, MTATP8P2, RP6-159A1.2, RP13-383K5.4, HMGB3P14, SEC63P2, PSMC1P3, RP11-159K7.1, HNRNPA1P23, SLC25A48, RP11-534I8.1, PPM1N, HTATSF1P1, MTHFD2P1, TEX56P, PRAMEF17, RPL7AP69, RPS2P45, CYCSP35,
RP6-22P16.1, AK6P2, BRD7P1, RP11-638L3.4, RP1-292B18.1, FARSBP1, CELF5, RPS5P7, RHOXF2B, OR7E55P, WIF1, OTUD4P1, MYOG, ADNP, RP11-66N5.2, RP11-561N12.2, RP11-93O17.2, PPP1R2B, KLLN, RP11-113I24.1, CDC42SE1, VEZF1P1, TSPY5P, RP11-382J24.2, RP11-503N18.5,
FMR1, OR7E35P, AC073264.10, LMO3, HMGB3P5, HNRNPA1P28, RP11-345I18.4, CT55, ARIH1, PPIL6, HRC, SDAD1P2, SLC35G3, AC108039.1, RP11-532L16.1, DLX6, BCDIN3D, TPT1P12, RPL23AP19, RPL6P21, RP11-163G10.2, RP11-473P24.2, BCL10, SYCP3, RP4-775C13.1,
SERBP1P1, RP11-792A8.3, RPS3AP5, MTND4P13, RP11-451G4.2, SLC13A1, RPS20P35, RPS6P21, MYADML, SCUBE1, NIFKP4, CD3G, OR7E21P, OFD1P17, RP4-673D20.6, TTC39C, TBR1, CDKL1, GRM3, RP11-28P17.3, RP11-494M8.1, PRSS3P1, SNAI1, RP11-114M5.1, RPL7P36,
NKX3-1, RP11-309P22.1, RAD51AP1P1, ZNF727, RP11-364M6.1, RP11-383G6.4, KB-1980E6.2, RHD, ERBB4, RP5-994D16.11, ZNF688, ZNF285, RP11-354K4.1, FAM110D, RP11-342F17.2, RP11-883G10.1, DCUN1D3, CD47, SERAC1, TMEM239, SVIL2P, SOWAHA, ZNF284, EEF1A1P31, NMD3P1,
AC017078.1, SYT14, RP11-123C21.2, AC078899.3, RP11-160A9.3, SULT1A1, ST13P5, RP11-340I6.5, YWHAZP3, ATP8A2P2, ANKRD45, SRMP2, PCNX2, ALG14, HNRNPA1P47, RP1-34L19.1, PPP1R3D, NPM1P11, PDGFA, FBXL17, SLC60A2P1, RP11-362F19.2, CCNDBP1, NDUFAF4P2, CFAP53,
ZNF729, KXD1, PCDH9, RP11-352E6.2, GDPGP1, AICDA, RPL7P10, WNT3, SLC26A4, OSTM1, MS4A10, RNASEH2B, BROX, OPRK1, RP11-349N19.2, FGF18, CNKSR2, USF1, CTD-2561J22.2, SALL3, MIR9-1HG, RP11-21G15.1, SPATA4, ST13P18, ERCC4
